# eye disc

Organism: Drosophila melanogaster
Source: Alliance of Genome Resources curated wild-type expression

Anterior, bulbous portion of the eye-antennal disc that gives rise to the eye as well as contributing to the head capsule (Cohen, 1993).

Genes expressed here (322):
- chn: (third instar larval stage, immunohistochemistry) PMID:21762412
- Bacc: (wandering third instar larval stage, in situ reporter)
- PRL-1: (third instar larval stage, immunohistochemistry) PMID:23641863
- tsh: (third instar larval stage, immunohistochemistry) PMID:19097089; (wandering third instar larval stage, RT-PCR) PMID:19347955; 3 more
- NK7.1: (wandering third instar larval stage, in situ reporter)
- Cpr49Ac: (third instar larval stage, transcript expression) PMID:17553483
- Ube3a: (wandering third instar larval stage, in situ reporter) PMID:18701717; (third instar larval stage, western) PMID:18701717
- Lim1: (early third instar larval stage, immunohistochemistry) PMID:20040493; (second instar larval stage, immunohistochemistry) PMID:20040493
- Rim2: (third instar larval stage, RNA in situ) PMID:23560084
- Hmbs: (wandering third instar larval stage, in situ reporter)
- Dgkepsilon: (third instar larval stage, RNA in situ) PMID:11336805
- mir-956: (third instar larval stage, RNA in situ) PMID:23107381
- 14-3-3zeta: (third instar larval stage, protein expression) PMID:9159395; (third instar larval stage, RNA in situ) PMID:9159395
- twit: (third instar larval stage, RNA in situ) PMID:20652954
- disco: (early third instar larval stage, RNA in situ) PMID:17643406
- spen: (wandering third instar larval stage, in situ reporter); (larval stage, immunohistochemistry) PMID:12783785
- sno: (larval stage, immunohistochemistry) PMID:9171377
- Msp300: (third instar larval stage, RT-PCR) PMID:18820482
- escl (escl): (larval stage, immunohistochemistry) PMID:18048023
- Mcm2: (third instar larval stage, in situ reporter) PMID:8798144
- chinmo (Chronologically inappropriate morphogenesis): (third instar larval stage, RNA in situ) PMID:23560084
- kis: (wandering third instar larval stage, in situ reporter)
- Pura: (third instar larval stage, in situ reporter) PMID:31690598
- Men-b: (wandering third instar larval stage, in situ reporter)
- RabX4 (RabX4): (third instar larval stage, in situ reporter) PMID:22000105; (third instar larval stage, in situ reporter) PMID:22844416
- ey (eyeless): (second instar larval stage, immunohistochemistry) PMID:12231630; (third instar larval stage, immunohistochemistry) PMID:12231630; 1 more
- pk (prickle): (larval stage, RNA in situ) PMID:10485852
- Tet: (third instar larval stage, RNA in situ) PMID:23560084
- Ubc6: (wandering third instar larval stage, in situ reporter)
- Bili: (third instar larval stage, RNA in situ) PMID:19572019
- ss (spineless): (third instar larval stage, RNA in situ) PMID:9573046
- Usp7 (Ubiquitin-specific protease 7): (third instar larval stage, immunohistochemistry) PMID:30679505
- usp: (third instar larval stage, immunohistochemistry) PMID:9216992
- Gdh: (third instar larval stage, immunohistochemistry) PMID:24139688
- GEFmeso: (third instar larval stage, RNA in situ) PMID:16581976
- lncRNA:CR43626: (wandering third instar larval stage, in situ reporter)
- hry: (third instar larval stage, immunohistochemistry) PMID:12954721
- E(spl)malpha-BFM: (third instar larval stage, RNA in situ) PMID:10603347; (third instar larval stage, RNA in situ) PMID:10072784
- tfc: (third instar larval stage, RNA in situ) PMID:23560084
- Debcl: (third instar larval stage, RT-PCR) PMID:10639136
- CG2021: (wandering third instar larval stage, in situ reporter)
- spin: (third instar larval stage, in situ reporter) PMID:21562262; (third instar larval stage, immunohistochemistry) PMID:21562262
- E(spl)m4-BFM: (third instar larval stage, RNA in situ) PMID:10603347; (third instar larval stage, RNA in situ) PMID:10072784
- Rif1: (larval stage, western) PMID:26022086
- PIG-M: (wandering third instar larval stage, in situ reporter)
- elB: (third instar larval stage, in situ reporter) PMID:17014842
- ssh: (wandering third instar larval stage, in situ reporter)
- Dark: (third instar larval stage, northern) PMID:10619023
- Pvr: (third instar larval stage, immunohistochemistry) PMID:15056618
- Pgant7: (third instar larval stage, RNA in situ) PMID:16251381
- CG30015: (wandering third instar larval stage, in situ reporter)
- sNPF: (late third instar larval stage, in situ reporter) PMID:19565664
- boi: (third instar larval stage, RNA in situ) PMID:23560084
- Rab6: (third instar larval stage, in situ reporter) PMID:22000105; (third instar larval stage, in situ reporter) PMID:22844416
- E(spl)mbeta-HLH: (third instar larval stage, in situ reporter) PMID:17014842
- cpo: (third instar larval stage, transcript expression) PMID:17553483; (wandering third instar larval stage, in situ reporter) PMID:9584098; 1 more
- Ptip (PAX transcription activation domain interacting protein): (wandering third instar larval stage, in situ reporter)
- rin: (third instar larval stage, western) PMID:10725247
- Piezo: (third instar larval stage, RNA in situ) PMID:23560084
- Rab39: (third instar larval stage, in situ reporter) PMID:22000105; (third instar larval stage, in situ reporter) PMID:22844416
- Nemp: (larval stage, immunohistochemistry) PMID:32923640
- pnt: (third instar larval stage, in situ reporter) PMID:33253156; (wandering third instar larval stage, in situ reporter)
- hth: (third instar larval stage, immunohistochemistry) PMID:12231630; (third instar larval stage, immunohistochemistry) PMID:9450936; 4 more
- Meltrin: (wandering third instar larval stage, in situ reporter)
- ato: (third instar larval stage, in situ reporter) PMID:12954721
- Rab11: (third instar larval stage, immunohistochemistry) PMID:19039786; (third instar larval stage, in situ reporter) PMID:22844416; 1 more
- lncRNA:CR46040: (third instar larval stage, RT-PCR) PMID:36930573
- upd1: (third instar larval stage, in situ reporter) PMID:8582614; (third instar larval stage, in situ reporter) PMID:9053304
- Gem3: (wandering third instar larval stage, in situ reporter)
- mri: (third instar larval stage, RNA in situ) PMID:17486548
- sick: (third instar larval stage, RNA in situ) PMID:23560084
- cype: (third instar larval stage, in situ reporter) PMID:11514451
- Cul3: (third instar larval stage, RNA in situ) PMID:12231629
- CaMKII (Calcium/calmodulin-dependent protein kinase II): (prepupal stage P1, RNA in situ) PMID:10403830
- PRAS40: (third instar larval stage, RT-PCR) PMID:22264732
- Oatp30B: (wandering third instar larval stage, in situ reporter)
- fred: (third instar larval stage, RNA in situ) PMID:12679104
- dsx (doublesex): (wandering third instar larval stage, in situ reporter) PMID:20454565
- Rab9: (third instar larval stage, in situ reporter) PMID:22000105; (third instar larval stage, in situ reporter) PMID:22844416
- E2f1: (wandering third instar larval stage, in situ reporter)
- X11L: (pupal stage P6, immunohistochemistry) PMID:16380111
- p120ctn: (larval stage, immunohistochemistry) PMID:12551951
- Pgant6: (third instar larval stage, RNA in situ) PMID:16251381
- kraken: (third instar larval stage, RNA in situ) PMID:9831651
- loco: (third instar larval stage, in situ reporter) PMID:18430931
- CG3961: (third instar larval stage, RNA in situ) PMID:23560084
- Fhos: (third instar larval stage, in situ reporter) PMID:24553290; (third instar larval stage, RNA in situ) PMID:24553290
- Rich: (pupal stage, in situ reporter) PMID:21835342
- Rab7: (third instar larval stage, in situ reporter) PMID:22000105; (third instar larval stage, in situ reporter) PMID:22844416
- tau: (larval stage, immunohistochemistry) PMID:11578871
- pros: (third instar larval stage, in situ reporter) PMID:8798144
- mu2: (larval stage, northern) PMID:10388821
- galla-1: (wandering third instar larval stage, in situ reporter)
- Rab10: (third instar larval stage, in situ reporter) PMID:22000105; (third instar larval stage, in situ reporter) PMID:22844416
- sbb (scribbler): (larval stage, RNA in situ) PMID:10804172; (third instar larval stage, immunohistochemistry) PMID:10811916; 1 more
- CG10947: (third instar larval stage, RNA in situ) PMID:23560084
- Sox21b: (third instar larval stage, transcript expression) PMID:11731252
- lncRNA:CR43174: (third instar larval stage, RNA in situ) PMID:23560084
- wun: (wandering third instar larval stage, in situ reporter)
- CG14253: (wandering third instar larval stage, in situ reporter)
- da: (larval stage, immunohistochemistry) PMID:7600969
- Grasp65: (wandering third instar larval stage, in situ reporter)
- ex: (pupal stage P6, immunohistochemistry) PMID:20110315; (wandering third instar larval stage, in situ reporter); 3 more
- CadN: (wandering third instar larval stage, in situ reporter)
- edl: (larval stage, in situ reporter) PMID:12874129; (third instar larval stage, RNA in situ) PMID:12874129
- corn (cornetto): (wandering third instar larval stage, in situ reporter)
- CG4612: (wandering third instar larval stage, in situ reporter)
- Mmp2: (third instar larval stage, RT-PCR) PMID:11967260
- Rab19: (third instar larval stage, in situ reporter) PMID:22844416
- tio: (wandering third instar larval stage, RT-PCR) PMID:19347955; (third instar larval stage, RNA in situ) PMID:19097089; 1 more
- Nap1: (wandering third instar larval stage, in situ reporter)
- sra (sarah): (third instar larval stage, in situ reporter) PMID:26659252; (third instar larval stage, immunohistochemistry) PMID:26659252
- otk2 (off-track2): (third instar larval stage, immunohistochemistry) PMID:25010066
- ebi: (third instar larval stage, immunohistochemistry) PMID:10215623
- sev: (third instar larval stage, in situ reporter)
- Rab18: (third instar larval stage, in situ reporter) PMID:22000105; (third instar larval stage, in situ reporter) PMID:22844416
- eyg: (second instar larval stage, RNA in situ) PMID:12756177; (third instar larval stage, RNA in situ) PMID:12756177
- mth: (third instar larval stage, RNA in situ) PMID:22711569
- Dronc (Death regulator Nedd2-like caspase): (third instar larval stage, northern) PMID:10200258
- disco-r: (early third instar larval stage, RNA in situ) PMID:17643406
- RabX6: (third instar larval stage, in situ reporter) PMID:22844416
- CG31145: (wandering third instar larval stage, in situ reporter)
- Wnt6: (late third instar larval stage, RNA in situ) PMID:11335117
- wde: (wandering third instar larval stage, in situ reporter)
- CG7695: (third instar larval stage, RNA in situ) PMID:23560084
- inaE: (larval stage, immunohistochemistry) PMID:33912677
- tutl: (third instar larval stage, RNA in situ) PMID:19686588
- run: (third instar larval stage, immunohistochemistry) PMID:23183823
- Delta: (third instar larval stage, RNA in situ) PMID:7619731; (third instar larval stage, in situ reporter) PMID:26102525; 3 more
- Spn77Ba: (third instar larval stage, RNA in situ) PMID:12186645
- Pgant4: (third instar larval stage, RNA in situ) PMID:16251381
- Hexo1: (third instar larval stage, RNA in situ) PMID:23560084
- CG10939: (wandering third instar larval stage, in situ reporter)
- Met: (wandering third instar larval stage, in situ reporter) PMID:28522854
- htl: (third instar larval stage, immunohistochemistry) PMID:19597479; (third instar larval stage, RNA in situ) PMID:19597479; 1 more
- gogo: (third instar larval stage, RNA in situ) PMID:18341990
- Tm1: (wandering third instar larval stage, in situ reporter)
- dac: (second instar larval stage, immunohistochemistry) PMID:22912416
- CR43276: (wandering third instar larval stage, in situ reporter)
- toe: (prepupal stage, RNA in situ) PMID:12756177; (third instar larval stage, RNA in situ) PMID:12756177
- Mob2: (wandering third instar larval stage, in situ reporter)
- SF2 (Splicing factor 2): (wandering third instar larval stage, in situ reporter)
- whd: (wandering third instar larval stage, in situ reporter)
- apt: (wandering third instar larval stage, immunohistochemistry) PMID:24979795
- CG10286: (wandering third instar larval stage, in situ reporter)
- INPP5E: (wandering third instar larval stage, in situ reporter)
- miple1: (third instar larval stage, RNA in situ) PMID:25380037
- Dad: (third instar larval stage, in situ reporter) PMID:20214806
- klu: (third instar larval stage, in situ reporter) PMID:9272953; (third instar larval stage, RNA in situ) PMID:9272953; 1 more
- dbr: (third instar larval stage, in situ reporter) PMID:31690598
- CG15012: (third instar larval stage, RNA in situ) PMID:23560084
- ase: (third instar larval stage, RNA in situ) PMID:8491195; (third instar larval stage, RNA in situ) PMID:8565817
- so: (third instar larval stage, RNA in situ) PMID:7910468; (third instar larval stage, in situ reporter) PMID:7910468; 1 more
- HPS4 (Hermansky-Pudlak Syndrome 4): (wandering third instar larval stage, in situ reporter)
- Egfr: (third instar larval stage, RNA in situ) PMID:1730394; (third instar larval stage, immunohistochemistry) PMID:1730394
- CG13707: (third instar larval stage, RNA in situ) PMID:23560084
- hid: (third instar larval stage, immunohistochemistry) PMID:19100727; (wandering third instar larval stage, in situ reporter)
- lqf: (third instar larval stage, northern) PMID:10725248
- Dp: (third instar larval stage, RNA in situ) PMID:8537434
- Dys: (wandering third instar larval stage, immunohistochemistry) PMID:21943192
- vig: (wandering third instar larval stage, in situ reporter)
- C1GalTA: (larval stage, RT-PCR) PMID:18824562
- g: (third instar larval stage, RNA in situ) PMID:10659786
- Tom: (third instar larval stage, northern) PMID:10662650; (third instar larval stage, RNA in situ) PMID:10603347
- GlcT: (third instar larval stage, RNA in situ) PMID:23560084
- Rab1: (third instar larval stage, in situ reporter) PMID:22844416; (third instar larval stage, in situ reporter) PMID:22000105
- ckn: (third instar larval stage, RNA in situ) PMID:23560084
- dan: (third instar larval stage, RNA in situ) PMID:12921746; (prepupal stage, in situ reporter) PMID:15162514; 1 more
- robo1: (third instar larval stage, in situ reporter) PMID:35348658
- klg: (third instar larval stage, RNA in situ) PMID:9043060
- Nnf1a: (wandering third instar larval stage, in situ reporter)
- Snr1 (Snf5-related 1): (third instar larval stage, immunohistochemistry) PMID:12645932
- lola: (wandering third instar larval stage, in situ reporter)
- fz3 (frizzled 3): (late third instar larval stage, RNA in situ) PMID:10498678
- alpha4GT1 (alpha1,4-galactosyltransferase 1): (P-stage, immunohistochemistry) PMID:19252929
- osa (osa): (larval stage, immunohistochemistry) PMID:9271118
- vkg: (wandering third instar larval stage, in situ reporter) PMID:9584098
- Rab14: (third instar larval stage, in situ reporter) PMID:22000105; (third instar larval stage, in situ reporter) PMID:22844416
- wg (wingless): (larval stage, in situ reporter) PMID:10625538; (late third instar larval stage, RNA in situ) PMID:11335117; 1 more
- Ubr3: (pupal stage, immunohistochemistry) PMID:27195754
- Pgant3: (third instar larval stage, RNA in situ) PMID:16251381
- Snap29: (larval stage, western) PMID:25551675; (larval stage, RT-PCR) PMID:25551675
- Dg: (wandering third instar larval stage, immunohistochemistry) PMID:21943192
- gl: (third instar larval stage, immunohistochemistry) PMID:14964700
- mir-252: (third instar larval stage, RNA in situ) PMID:23107381
- toy: (second instar larval stage, immunohistochemistry) PMID:22912416
- nito (spenito): (third instar larval stage, immunohistochemistry) PMID:18174108; (third instar larval stage, RNA in situ) PMID:25040100
- Nak (Numb-associated kinase): (wandering third instar larval stage, in situ reporter)
- Cul1: (third instar larval stage, RNA in situ) PMID:12231629
- Pu: (third instar larval stage, in situ reporter) PMID:19387565
- fwe: (third instar larval stage, protein expression) PMID:20627080
- Gp150 (Gp150): (larval stage, immunohistochemistry) PMID:12756167
- nmo: (larval stage, RNA in situ) PMID:8033204; (second instar larval stage, in situ reporter) PMID:18757943
- Chc: (third instar larval stage, immunohistochemistry) PMID:19577664; (third instar larval stage, RNA in situ) PMID:19577664
- shtd: (third instar larval stage, immunohistochemistry) PMID:17689521
- fru: (third instar larval stage, in situ reporter) PMID:31690598
- Hipk: (third instar larval stage, RNA in situ) PMID:19013449; (second instar larval stage, RNA in situ) PMID:19013449; 1 more
- Ser: (third instar larval stage, immunohistochemistry) PMID:9716725
- Rab4 (Rab4): (third instar larval stage, in situ reporter) PMID:22000105; (third instar larval stage, in situ reporter) PMID:22844416
- Liprin-gamma (Liprin-gamma): (third instar larval stage, RNA in situ) PMID:21084592
- mys: (third instar larval stage, immunohistochemistry) PMID:25533344; (third instar larval stage, RNA in situ) PMID:23560084
- slbo: (wandering third instar larval stage, in situ reporter)
- Optix: (early third instar larval stage, immunohistochemistry) PMID:23792115
- eya: (second instar larval stage, immunohistochemistry) PMID:22912416
- Dscam2 (Down syndrome cell adhesion molecule 2): (third instar larval stage, in situ reporter) PMID:30746474
- CSN1b: (third instar larval stage, RNA in situ) PMID:23560084
- GstS1: (wandering third instar larval stage, in situ reporter)
- emc: (third instar larval stage, in situ reporter) PMID:19118542; (third instar larval stage, immunohistochemistry) PMID:19118542; 1 more
- ptc (patched): (third instar larval stage, in situ reporter) PMID:17360775
- dco: (third instar larval stage, western) PMID:20110315; (pupal stage P6, western) PMID:20110315
- bdl: (third instar larval stage, immunohistochemistry) PMID:27131624
- brk: (third instar larval stage, immunohistochemistry) PMID:20214806
- fzr (fizzy-related): (third instar larval stage, in situ reporter) PMID:18430931
- trpl: (third instar larval stage, in situ reporter) PMID:21931740
- Claspin: (third instar larval stage, immunohistochemistry) PMID:22796626
- CG33298: (wandering third instar larval stage, in situ reporter)
- skd: (third instar larval stage, immunohistochemistry) PMID:17585897
- bi: (third instar larval stage, in situ reporter) PMID:23519069; (third instar larval stage, in situ reporter) PMID:8582614; 1 more
- Psn: (third instar larval stage, immunohistochemistry) PMID:10662508
- sprt: (wandering third instar larval stage, in situ reporter)
- Brd: (third instar larval stage, RNA in situ) PMID:10603347
- Rab3: (third instar larval stage, in situ reporter) PMID:22844416; (third instar larval stage, in situ reporter) PMID:22000105
- spir: (wandering third instar larval stage, in situ reporter)
- mbl: (larval stage, RNA in situ) PMID:9334280
- for: (wandering third instar larval stage, in situ reporter)
- Herp: (wandering third instar larval stage, in situ reporter)
- sca: (third instar larval stage, immunohistochemistry) PMID:17585897; (larval stage, immunohistochemistry) PMID:12756167; 2 more
- alpha-Est10 (alpha-Esterase-10): (wandering third instar larval stage, in situ reporter)
- Mrp4: (wandering third instar larval stage, in situ reporter)
- Rab8: (third instar larval stage, in situ reporter) PMID:22844416; (third instar larval stage, in situ reporter) PMID:22000105
- CG7900: (wandering third instar larval stage, in situ reporter)
- rst: (pupal stage P6, immunohistochemistry) PMID:16380111
- CG31776: (third instar larval stage, RNA in situ) PMID:16251381
- vito: (third instar larval stage, RNA in situ) PMID:21177347
- moody: (third instar larval stage, in situ reporter) PMID:21562262
- RYBP: (third instar larval stage, RNA in situ) PMID:23560084
- ed: (third instar larval stage, immunohistochemistry) PMID:20110316
- lncRNA:Hsromega: (wandering third instar larval stage, in situ reporter)
- Decay: (third instar larval stage, RNA in situ) PMID:10521468
- sv: (pupal stage, immunohistochemistry) PMID:9284046; (larval stage, immunohistochemistry) PMID:9284046; 1 more
- Itpr: (third instar larval stage, immunohistochemistry) PMID:7556937
- neur: (third instar larval stage, immunohistochemistry) PMID:11740940
- lft: (third instar larval stage, RNA in situ) PMID:19710173
- alpha-Cat: (third instar larval stage, immunohistochemistry) PMID:8501118
- l(2)40Aa: (third instar larval stage, in situ reporter) PMID:8582614
- Rab35: (third instar larval stage, in situ reporter) PMID:22844416; (third instar larval stage, in situ reporter) PMID:22000105
- lama: (second instar larval stage, in situ reporter) PMID:16242405
- Art4 (Arginine methyltransferase 4): (third instar larval stage, in situ reporter) PMID:17459088
- l(3)10532: (third instar larval stage, in situ reporter) PMID:8798144
- mats: (third instar larval stage, immunohistochemistry) PMID:18245354
- bsk (basket): (third instar larval stage, RNA in situ) PMID:8946915
- Rho1: (wandering third instar larval stage, in situ reporter)
- ytr (yantar): (third instar larval stage, RNA in situ) PMID:23560084
- eIF6: (third instar larval stage, RNA in situ) PMID:23560084
- Myc: (third instar larval stage, RNA in situ) PMID:15182669
- Rab2: (third instar larval stage, in situ reporter) PMID:22000105; (third instar larval stage, in situ reporter) PMID:22844416
- lncRNA:CR43857: (wandering third instar larval stage, in situ reporter)
- dpp: (early third instar larval stage, in situ reporter) PMID:23792115; (third instar larval stage, in situ reporter) PMID:9428418; 6 more
- bib: (larval stage, in situ reporter) PMID:18760387; (larval stage, immunohistochemistry) PMID:18760387
- Bfc: (third instar larval stage, RNA in situ) PMID:23560084
- sinu: (wandering third instar larval stage, in situ reporter) PMID:9584098
- hng3: (wandering third instar larval stage, in situ reporter)
- dsf (dissatisfaction): (pupal stage, in situ reporter) PMID:11977984
- Pka-C1: (wandering third instar larval stage, in situ reporter) PMID:9584098
- path: (late third instar larval stage, in situ reporter) PMID:12324947; (third instar larval stage, in situ reporter) PMID:21425087
- O-fut1: (larval stage, transcript expression) PMID:12526814
- klar: (third instar larval stage, immunohistochemistry) PMID:23457459; (third instar larval stage, northern) PMID:10556085
- elav: (third instar larval stage, immunohistochemistry) PMID:17014842; (pupal stage, in situ reporter) PMID:18245337
- hbs: (third instar larval stage, immunohistochemistry) PMID:22814602
- Pgant9: (third instar larval stage, RNA in situ) PMID:16251381
- spri: (wandering third instar larval stage, in situ reporter)
- Pgant1: (third instar larval stage, RNA in situ) PMID:16251381
- Hr51: (wandering third instar larval stage, in situ reporter)
- CG42404: (wandering third instar larval stage, in situ reporter)
- Schip1 (Schwannomin interacting protein 1): (larval stage, immunohistochemistry) PMID:26954546
- Mocs1 (Molybdenum cofactor synthesis 1): (wandering third instar larval stage, in situ reporter)
- lncRNA:CR43650: (wandering third instar larval stage, in situ reporter)
- eEF1alpha1: (wandering third instar larval stage, in situ reporter) PMID:9584098
- CG32333: (third instar larval stage, RNA in situ) PMID:23560084
- Liprin-beta (Liprin-beta): (third instar larval stage, RNA in situ) PMID:21084592
- rdog: (wandering third instar larval stage, in situ reporter)
- aos: (third instar larval stage, in situ reporter) PMID:8798144
- sens: (third instar larval stage, in situ reporter) PMID:12954721
- lqfR: (larval stage, RT-PCR) PMID:19376106; (third instar larval stage, immunohistochemistry) PMID:19376106
- miple2: (third instar larval stage, RNA in situ) PMID:25380037
- svp (seven up): (third instar larval stage, immunohistochemistry) PMID:23183823
- Mad: (third instar larval stage, immunohistochemistry) PMID:20214806
- mir-980: (third instar larval stage, RNA in situ) PMID:23107381
- Tom7: (wandering third instar larval stage, in situ reporter)
- Wbp2 (WW domain binding protein 2): (third instar larval stage, immunohistochemistry) PMID:21311569
- Sln (Silnoon): (larval stage, RNA in situ) PMID:18838551
- bnl: (wandering third instar larval stage, in situ reporter)
- Stim: (third instar larval stage, RNA in situ) PMID:18950512
- trio: (third instar larval stage, immunohistochemistry) PMID:10847683
- Rab5: (third instar larval stage, in situ reporter) PMID:22844416; (third instar larval stage, in situ reporter) PMID:22000105
- mirr: (third instar larval stage, in situ reporter) PMID:8582614
- RapGAP1: (third instar larval stage, immunohistochemistry) PMID:19602393; (larval stage, immunohistochemistry) PMID:9356476
- Rab23: (third instar larval stage, in situ reporter) PMID:22844416
- RabX1: (third instar larval stage, in situ reporter) PMID:22844416
- Srrm1: (third instar larval stage, RNA in situ) PMID:24907259; (third instar larval stage, immunohistochemistry) PMID:24907259
- tkv: (third instar larval stage, in situ reporter) PMID:21562262
- Map60: (wandering third instar larval stage, in situ reporter)
- bin3: (wandering third instar larval stage, in situ reporter)
- Su(H): (wandering third instar larval stage, in situ reporter)
- Pgant35A: (third instar larval stage, RNA in situ) PMID:16251381
- danr: (third instar larval stage, RNA in situ) PMID:12921746; (third instar larval stage, in situ reporter) PMID:15162514; 1 more
- E(spl)m2-BFM: (third instar larval stage, RNA in situ) PMID:10072784
- Pgant5 (Polypeptide N-Acetylgalactosaminyltransferase 5): (third instar larval stage, RNA in situ) PMID:16251381
- repo: (wandering third instar larval stage, in situ reporter) PMID:9584098
- bdg: (wandering third instar larval stage, in situ reporter)
- salm: (third instar larval stage, in situ reporter) PMID:8798144; (late third instar larval stage, immunohistochemistry) PMID:11493541
- Ae2: (wandering third instar larval stage, in situ reporter)
- sd: (wandering third instar larval stage, RNA in situ) PMID:23389965
- lin-52: (third instar larval stage, RNA in situ) PMID:22178095; (third instar larval stage, in situ reporter) PMID:22688510
- Cka: (third instar larval stage, RNA in situ) PMID:23560084
- Rbf: (third instar larval stage, immunohistochemistry) PMID:16954388
- nerfin-1: (third instar larval stage, in situ reporter) PMID:19056518
- Prp6: (third instar larval stage, RNA in situ) PMID:23560084
- fng: (third instar larval stage, in situ reporter) PMID:12954721
- Rab30 (Rab30): (third instar larval stage, in situ reporter) PMID:22844416
- qsm: (third instar larval stage, in situ reporter) PMID:31690598
- OSCP1: (third instar larval stage, immunohistochemistry) PMID:24939707

Further genes annotated to more specific terms (140):
- a (arc)
- Acn (Acinus)
- Actbeta (Activin-beta)
- ago (archipelago)
- aop (anterior open)
- Apc2 (Adenomatous polyposis coli 2)
- Appl (beta amyloid protein precursor-like)
- ast (asteroid)
- Axud1 (AXIN1 up-regulated 1)
- bab1 (bric a brac 1)
- bbg (big bang)
- beat-Ic (beaten path Ic)
- ben (bendless)
- bero (belly roll)
- Bgb (Big brother)
- bif (bifocal)
- boss (bride of sevenless)
- Cad86C (Cadherin 86C)
- Calx (Na/Ca-exchange protein)
- caps (capricious)
- capt (capulet)
- CG11382 (uncharacterized protein)
- CG13203 (uncharacterized protein)
- CG14598 (uncharacterized protein)
- CG31176 (uncharacterized protein)
- CG34347 (uncharacterized protein)
- CG43861 (uncharacterized protein)
- ci (cubitus interruptus)
- cic (capicua)
- CtBP (C-terminal Binding Protein)
- Cul2 (Cullin 2)
- Cul5 (Cullin 5)
- cv-2 (crossveinless 2)
- CycD (Cyclin D)
- CycE (Cyclin E)
- dap (dacapo)
- dlg1 (discs large 1)
- Dlip3 (Dorsal interacting protein 3)
- dnk (deoxyribonucleoside kinase)
- dom (domino)
- dos (daughter of sevenless)
- Dref (DNA replication-related element factor)
- Dyrk3 (Dual-specificity tyrosine phosphorylation-regulated kinase 3)
- E(spl)mdelta-HLH (Enhancer of split mdelta, helix-loop-helix)
- east (enhanced adult sensory threshold)
- eEF2 (eukaryotic translation elongation factor 2)
- en (engrailed)
- Eph (Eph receptor tyrosine kinase)
- Ephrin (ephrin)
- faf (fat facets)
- Fas2 (Fasciclin 2)
- fipi (factor of interpulse interval)
- fj (four-jointed)
- Fmr1 (Fragile X messenger ribonucleoprotein 1)
- Fs (Follistatin)
- fz (frizzled)
- gcm (glial cells missing)
- gcm2 (gcm2)
- glob1 (globin 1)
- GM130 (Golgi matrix protein 130 kD)
- hh (hedgehog)
- Hs6st (Heparan sulfate 6-O-sulfotransferase)
- Hsepi (Heparan sulfate C5-epimerase)
- if (inflated)
- Jra (Jun-related antigen)
- kek1 (kekkon 1)
- Kr (Kruppel)
- kuz (kuzbanian)
- Larp7 (La related protein 7)
- Lim3 (Lim3)
- Lip1 (Lipase 1)
- lz (lozenge)
- mam (mastermind)
- mars (mars)
- mew (multiple edematous wings)
- mir-ban (bantam)
- Mkp3 (Mitogen-activated protein kinase phosphatase 3)
- Mnt (Mnt)
- mrn (marionette)
- mthl10 (methuselah-like 10)
- mthl3 (methuselah-like 3)
- mthl4 (methuselah-like 4)
- mthl6 (methuselah-like 6)
- mthl8 (methuselah-like 8)
- N (Notch)
- nab (nab)
- noc (no ocelli)
- nonC (no-on-and-no-off transient C)
- Ns2 (Nucleostemin 2)
- Nup205 (Nucleoporin 205kD)
- oc (ocelliless)
- Orc1 (Origin recognition complex subunit 1)
- Osi23 (Osiris 23)
- Pgant2 (Polypeptide N-Acetylgalactosaminyltransferase 2)
- phyl (phyllopod)
- prg (piragua)
- Prosalpha4 (Proteasome alpha4 subunit)
- psq (pipsqueak)
- puc (puckered)
- Rala (Ras-like protein A)
- Rbfox1 (RNA-binding Fox protein 1)
- Rbp6 (RNA-binding protein 6)
- rdx (roadkill)
- Reph (Regulator of eph expression)
- Ret (Ret oncogene)
- rho (rhomboid)
- rho-5 (rhomboid-5)
- rl (rolled)
- rn (rotund)
- ro (rough)
- Rpt2 (Regulatory particle triple-A ATPase 2)
- S (Star)
- sdk (sidekick)
- Sec15 (Secretory 15)
- seq (sequoia)
- sgl (sugarless)
- sina (seven in absentia)
- sktl (skittles)
- sog (short gastrulation)
- SoxN (SoxNeuro)
- SP1029 (SP1029)
- spg (sponge)
- St2 (Sulfotransferase 2)
- stan (starry night)
- stg (string)
- su(f) (suppressor of forked)
- Sulf1 (Sulfated)
- tant (tantalus)
- Ten-m (Tenascin major)
- tld (tolloid)
- tnc (tenectin)
- tok (tolkin)
- Torsin (torsin)
- Traf6 (TNF-receptor-associated factor 6)
- trn (tartan)
- trol (terribly reduced optic lobes)
- unk (unkempt)
- upd3 (unpaired 3)
- vnd (ventral nervous system defective)
- wech (wech)

Identifier: FBbt:00001768
Parent terms: is a imaginal disc; is a anterior ectoderm derivative; part of eye-antennal disc
Child terms with annotated genes: eye disc morphogenetic furrow (110); eye disc anterior to the morphogenetic furrow (53); eye disc posterior to the morphogenetic furrow (133); peripodial epithelium of eye disc (8); embryonic/larval eye disc marginal glial cell (2); presumptive ocellus (10); dorsal-ventral compartment boundary of the eye disc (1); eye disc posterior compartment (4); eye disc dorsal compartment (1)
